Organism: Drosophila melanogaster
Source: Alliance of Genome Resources disease annotations
Evidence codes: IEA electronic annotation

Associated genes (3):
- Fit1 (Fermitin 1): implicated via orthology, IEA based on FERMT3 (Hsa)
- Fit2 (Fermitin 2): implicated via orthology, IEA based on FERMT3 (Hsa)
- mys (myospheroid): implicated via orthology, IEA based on ITGB2 (Hsa); IEA based on ITGB2 (Hsa), Itgb2 (Mmu)

Disease: leukocyte adhesion deficiency 1
A leukocyte adhesion deficiency that has material basis in mutation of the ITGB2 gene on chromosome 21q22.3.
Identifier: DOID:0110910
Synonyms: LAD; LAD1; leukocyte adhesion deficiency type 1; leukocyte adhesion deficiency, type I; LFA1 immunodeficiency; lymphocyte function-associated antigen 1 immunodeficiency
Parent terms: is a leukocyte adhesion deficiency
